COP9 signalosome assembly
Homo sapiens, miEAA, miRPathDB GO Biological process mature

microRNAs (1):
hsa-miR-7-1-3p
